# GNAS-AS1

Organism: Homo sapiens
Source: Enrichr library lncHUB lncRNA Co-Expression
Set type: genes whose expression correlates most with the named gene across public RNA-seq samples
Resource: https://amp.pharm.mssm.edu/lnchub/

Genes (100):
- AKAIN1 (A-kinase anchor inhibitor 1)
- AMPD2 (adenosine monophosphate deaminase 2)
- ANKRD60 (ankyrin repeat domain 60)
- APBA1 (amyloid beta precursor protein binding family A member 1)
- APLP1 (amyloid beta precursor like protein 1)
- ATP1A3 (ATPase Na+/K+ transporting subunit alpha 3)
- BEX1 (brain expressed X-linked 1)
- BSCL2 (BSCL2 lipid droplet biogenesis associated, seipin)
- C14orf132 (chromosome 14 open reading frame 132)
- CAMK4 (calcium/calmodulin dependent protein kinase IV)
- CCDC184 (coiled-coil domain containing 184)
- CDH18 (cadherin 18)
- CDK5R2 (cyclin dependent kinase 5 regulatory subunit 2)
- CELF3 (CUGBP Elav-like family member 3)
- CELF6 (CUGBP Elav-like family member 6)
- CFAP20 (cilia and flagella associated protein 20)
- CHGA (chromogranin A)
- CHGB (chromogranin B)
- CHRNA3 (cholinergic receptor nicotinic alpha 3 subunit)
- CHRNB2 (cholinergic receptor nicotinic beta 2 subunit)
- CHRNB4 (cholinergic receptor nicotinic beta 4 subunit)
- CLSTN3 (calsyntenin 3)
- COX4I2 (cytochrome c oxidase subunit 4I2)
- CPLX2 (complexin 2)
- CTXN2 (cortexin 2)
- CYB561 (cytochrome b561)
- DBH (dopamine beta-hydroxylase)
- DDC (dopa decarboxylase)
- DGKK (diacylglycerol kinase kappa)
- DLK1 (delta like non-canonical Notch ligand 1)
- DRD2 (dopamine receptor D2)
- DUSP26 (dual specificity phosphatase 26)
- DYNC1I1 (dynein cytoplasmic 1 intermediate chain 1)
- EEF1A2 (eukaryotic translation elongation factor 1 alpha 2)
- EGFLAM (EGF like, fibronectin type III and laminin G domains)
- EML5 (EMAP like 5)
- FAIM2 (Fas apoptotic inhibitory molecule 2)
- FAM162B (family with sequence similarity 162 member B)
- FAM163A (family with sequence similarity 163 member A)
- FAM163B (family with sequence similarity 163 member B)
- GCH1 (GTP cyclohydrolase 1)
- GNAS (GNAS complex locus)
- GNG4 (G protein subunit gamma 4)
- GPR139 (G protein-coupled receptor 139)
- GRIK5 (glutamate ionotropic receptor kainate type subunit 5)
- HAND2 (heart and neural crest derivatives expressed 2)
- HNRNPUL2-BSCL2 (HNRNPUL2-BSCL2 readthrough (NMD candidate))
- HTATSF1 (HIV-1 Tat specific factor 1)
- INA (internexin neuronal intermediate filament protein alpha)
- INSM1 (INSM transcriptional repressor 1)
- INSM2 (INSM transcriptional repressor 2)
- ISL1 (ISL LIM homeobox 1)
- KCNG4 (potassium voltage-gated channel modifier subfamily G member 4)
- KCNK9 (potassium two pore domain channel subfamily K member 9)
- L1CAM (L1 cell adhesion molecule)
- MAB21L1 (mab-21 like 1)
- MARCHF11 (membrane associated ring-CH-type finger 11)
- MARCHF4 (membrane associated ring-CH-type finger 4)
- NEUROD4 (neuronal differentiation 4)
- NLRP1 (NLR family pyrin domain containing 1)
- NT5DC2 (5'-nucleotidase domain containing 2)
- PAK3 (p21 (RAC1) activated kinase 3)
- PCBP3 (poly(rC) binding protein 3)
- PDZD8 (PDZ domain containing 8)
- PGAP4 (post-GPI attachment to proteins GalNAc transferase 4)
- PHOX2B (paired like homeobox 2B)
- PLCXD3 (phosphatidylinositol specific phospholipase C X domain containing 3)
- PRLHR (prolactin releasing hormone receptor)
- PROKR1 (prokineticin receptor 1)
- PTPRN (protein tyrosine phosphatase receptor type N)
- PTPRN2 (protein tyrosine phosphatase receptor type N2)
- QDPR (quinoid dihydropteridine reductase)
- RALYL (RALY RNA binding protein like)
- RGS4 (regulator of G protein signaling 4)
- RIMBP2 (RIMS binding protein 2)
- RIMS3 (regulating synaptic membrane exocytosis 3)
- RTL1 (retrotransposon Gag like 1)
- RUNDC3A (RUN domain containing 3A)
- SCG2 (secretogranin II)
- SCG5 (secretogranin V)
- SEZ6L2 (seizure related 6 homolog like 2)
- SHF (Src homology 2 domain containing F)
- SLC18A1 (solute carrier family 18 member A1)
- SLC18A2 (solute carrier family 18 member A2)
- SLC24A2 (solute carrier family 24 member 2)
- SLC35D3 (solute carrier family 35 member D3)
- SLC7A14 (solute carrier family 7 member 14)
- SOBP (sine oculis binding protein homolog)
- ST8SIA3 (ST8 alpha-N-acetyl-neuraminide alpha-2,8-sialyltransferase 3)
- STMN2 (stathmin 2)
- SYP (synaptophysin)
- SYT1 (synaptotagmin 1)
- SYT2 (synaptotagmin 2)
- SYT4 (synaptotagmin 4)
- SYT5 (synaptotagmin 5)
- TBX20 (T-box transcription factor 20)
- TH (tyrosine hydroxylase)
- TLX2 (T cell leukemia homeobox 2)
- TMEM179 (transmembrane protein 179)
- TTC8 (tetratricopeptide repeat domain 8)
